Organism: Homo sapiens
Source: Enrichr library PFOCR Pathways 2023
Set type: genes read from a pathway figure of a published paper
Resource: https://pfocr.wikipathways.org/

Genes (13):
- TRAF3 (TNF receptor associated factor 3)
- STAT1 (signal transducer and activator of transcription 1)
- JAK1 (Janus kinase 1)
- TANK (TRAF family member associated NFKB activator)
- TLR3 (toll like receptor 3)
- IFNAR1 (interferon alpha and beta receptor subunit 1)
- TBK1 (TANK binding kinase 1)
- MAVS (mitochondrial antiviral signaling protein)
- TYK2 (tyrosine kinase 2)
- IFNAR2 (interferon alpha and beta receptor subunit 2)
- IRF9 (interferon regulatory factor 9)
- STAT2 (signal transducer and activator of transcription 2)
- MYD88 (MYD88 innate immune signal transduction adaptor)

Gene list: PMC5973841 F2
Study: PMC5973841
